# HYDROCORTISONE

Organism: Homo sapiens
Source: Enrichr library DGIdb Drug Targets 2024
Set type: protein targets of a drug or compound
Resource: https://dgidb.org/

Genes (21):
ADA, ANXA1, AR, ARNT, ATF5, CCL17, CYP3A4, ERBB2, HAS3, HIF1A, ITGAM, MIR3117, MIR4268, NFE2L2, NFKB1, NR1I2, NR3C1, SMAD2, TSC22D3, TYMS, VDR
